glycine dehydrogenase (decarboxylating) activity
Xenopus laevis, Gene Ontology annotations

Catalysis of the reaction: N(6)-[(R)-lipoyl]-L-lysyl-[glycine-cleavage complex H protein] + glycine + H+ = N(6)-[(R)-S(8)-aminomethyldihydrolipoyl]-L-lysyl-[glycine-cleavage complex H protein] + CO2.

Identifier: GO:0004375
Parent terms: is a oxidoreductase activity, acting on the CH-NH2 group of donors, disulfide as acceptor
Aspect: molecular function
Evidence codes: IEA electronic annotation

Genes annotated directly (1):
- gldc.S (glycine decarboxylase S homeolog): enables, IEA
